Structure: external jugular vein
Species: Mus musculus
Database: Alliance of Genome Resources curated wild-type expression
Identifier: EMAPA:17875
Parent terms: part of jugular vein
Aspect: anatomical structure

Genes expressed here (2):
- Foxo1 (forkhead box O1): (TS26, knock-in reporter) PMID:21397048
- Lyve1 (lymphatic vessel endothelial hyaluronan receptor 1): (TS21, immunohistochemistry) PMID:15162517
